cytosolic ribosome hibernation
Drosophila melanogaster, Gene Ontology annotations

A cellular process that results in the silencing of ribosomes in quiescent cells. Quiescence takes place when cells encounter unfavorable conditions and cease to grow in bacteria and yeast. It also takes place in some specialized cells in higher eukaryotes, such as eggs. Ribosomes in a hibernation state are kept silent via association with proteins with inhibitory and protective functions.

Identifier: GO:0141014
Synonyms: ribosome hibernation
Parent terms: is a negative regulation of cytoplasmic translation
Aspect: biological process
Evidence codes: IBA biological aspect of ancestor

Genes annotated directly (1):
- CG12384 (uncharacterized protein): involved in, IBA
